# photoreceptor inner segment

Organism: Gallus gallus
Source: Gene Ontology annotations
Aspect: cellular component
Evidence codes: IBA biological aspect of ancestor; IDA direct assay; IEA electronic annotation; ISS sequence or structural similarity

The inner segment of a vertebrate photoreceptor containing mitochondria, ribosomes and membranes where opsin molecules are assembled and passed to be part of the outer segment discs.

Genes annotated directly (8):
- BSG (basigin): located in, ISS; IEA
- USH1C (USH1 protein network component harmonin): is active in, IBA
- SLC2A1 (solute carrier family 2 member 1): located in, IEA; ISS
- IMPG1 (interphotoreceptor matrix proteoglycan 1): located in, IEA; ISS
- GUCA1B (guanylate cyclase activator 1B): is active in, IBA
- CDC50A (cell division cycle 50 P4-ATPase accessory subunit A): located in, ISS; IEA
- MYO3A (myosin IIIA): is active in, IBA
- SLC24A2 (solute carrier family 24 member 2): located in, IDA (part of retinal cone cell) PMID:10662833

Genes annotated directly: located in, IEA (21):
ADGRV1, ARR3, BBS4, C8orf37, CCDC66, CEP250, CERKL, CIB2, CROCC, DNM3, ENO2, EPB41L5, FAM161A, MAGI2, MYO7A, PDC, RHO, RP1, USH2A, USP45, WHRN

Genes annotated directly: is active in, IBA | located in, IEA (6):
GNAT2, GUCA1A, MYO3B, PCARE, SAG, USH1G

Further genes annotated to more specific terms (1):
OPN1LW

Identifier: GO:0001917
Parent terms: is a cellular anatomical structure
Child terms with annotated genes: photoreceptor inner segment membrane (2)
